glutamate receptor activity (GO:0008066)
Mus musculus, miEAA, GO Annotations indirect mature

microRNAs (50):
mmu-miR-466q, mmu-miR-294-3p, mmu-miR-99a-5p, mmu-miR-466f-3p, mmu-miR-152-3p, mmu-miR-466i-5p, mmu-miR-295-3p, mmu-miR-136-5p, mmu-miR-5125, mmu-miR-301b-3p, mmu-miR-148a-3p, mmu-miR-676-3p, mmu-miR-466m-3p, mmu-miR-3082-3p, mmu-miR-100-5p, mmu-miR-148b-3p, mmu-miR-99b-5p, mmu-miR-466d-5p, mmu-miR-297a-5p, mmu-miR-223-3p, mmu-miR-5127, mmu-miR-302b-3p, mmu-miR-541-5p, mmu-miR-451a, mmu-miR-466l-5p,
mmu-miR-302d-3p, mmu-miR-329-3p, mmu-miR-3110-5p, mmu-miR-291a-3p, mmu-miR-677-5p, mmu-miR-302a-3p, mmu-miR-1960, mmu-miR-425-5p, mmu-miR-150-5p, mmu-miR-743b-3p, mmu-miR-19b-3p, mmu-miR-26a-5p, mmu-miR-362-3p, mmu-miR-758-3p, mmu-miR-181a-5p, mmu-miR-149-5p, mmu-miR-30e-5p, mmu-miR-3969, mmu-miR-466n-3p, mmu-miR-105, mmu-miR-466k, mmu-miR-743a-3p, mmu-let-7b-5p, mmu-miR-466i-3p, mmu-miR-466o-3p
